Organism: Homo sapiens
Source: Harmonizome dataset TargetScan Predicted Nonconserved microRNA Targets
Set type: microRNA
Association: target gene-microRNA associations predicted using nonconserved miRNA seed sequences
Measurement: association by computational motif search

Genes (1244):
ZNF112, PCSK5, TRAIP, EMB, GPR65, IP6K2, GRIA4, SMIM11, PSMG1, MAPK1, CLDND1, BUD13, RCOR2, MAT2B, UBQLN2, EML2-AS1, ZBP1, SLC13A4, ODF2L, CCN3, PRKACG, MBOAT1, MCF2, ALOX15B, IPO7,
LST1, FSTL4, TEX30, MSANTD2, MMP19, PFKFB2, FGF7, DCLRE1A, TENM2, UTP6, TCEAL3, CLEC14A, ADH7, AFF1, RNF7, LARP4, MOGAT1, RAB23, C9orf153, UBE2U, TSEN15, SNX3, COL16A1, KCNJ2, CCNB3,
LINC02693, CEP290, ATG9B, PDIA5, TRIM36, KALRN, CEP68, LCE1E, ZNF507, RBM17, PLEKHG6, SLC22A10, ZNF92, ERBB3, VPS4B, KLF17, DDX46, LIPG, LCA5, STXBP3, DMC1, RNF103, C15orf40, ZNF350, TXNRD1,
TEP1, FASTKD3, ATG5, FAM149B1, MYO5C, GBP7, GNGT1, ITGA2, SLC36A4, KLHDC3, SPATA13, TSPAN14, ZFHX3, SLC38A6, NLGN1, DCTN5, GTF2A1L, FBXO42, SPMAP1, SORCS1, TMEFF1, SPATA4, TMEM68, DHX16, HEG1,
TTLL11, GAB1, PDCL3, PREPL, MGST3, DEFB110, STARD9, IGHMBP2, CDC42SE1, LAMP2, MYCN, ERAP1, GATC, UCHL5, ZNF407, GLE1, IRX5, EBI3, PALS1, PLXNA4, AIPL1, ETV3, MSANTD3-TMEFF1, SOWAHB, PCGF5,
IVD, PNRC2, LINC01465, CA2, HBS1L, DLAT, MED19, DICER1, TBX18, CASP3, PDLIM5, CTHRC1, LACC1, PRR23C, N4BP2, SCN2A, RAB9B, ZNF492, PARP8, PKDCC, MBL2, SNRPF, ZNF430, ZNF433, PCDHB10,
MLPH, NDUFA10, ZSWIM3, AASS, OLA1, CBLN4, TAB1, ING3, ZNF257, TMEM41B, RASAL2, PPP1R16B, STON1-GTF2A1L, CNGA1, LAMTOR3, LAMA3, PPP2R2A, RPL27, SP110, ZNF223, SPIC, ZCRB1, DPY19L2, HPS1, GBP4,
TMOD3, KIAA0040, KRABD4, KRTAP2-3, UNKL, RSRC1, BPNT1, ALG5, N4BP2L2, PDE7A, TF, CAMLG, TRAPPC8, RIC8B, SERINC5, GML, MAMDC2, HDAC9, CERS2, ZNF708, TM2D3, ARHGAP25, FBXO33, MCTP2, DNAJC21,
ABHD4, CARD6, GXYLT1, SUPT7L, XIAP, GALNT11, A1CF, PIAS2, DNAJB7, PUS7, KCTD6, RARRES1, PAPSS1, CLASP2, MAP3K5, CATSPERT, DGKB, DGKE, NPL, CENPK, GAD2, NMUR1, PRR27, PGBD2, EPM2A,
SLC35B3, CCDC34, AFMID, SAXO6, GNAO1, ZBED8L, ZBED11, PTGER3, AKR1C1, ZNF43, LILRB4, TCHH, CNTNAP3B, UNC13D, EYS, LYST, RAB1B, THAP6, AKR1C2, SLC66A1LP, CYB5R4, MMS22L, ABCC5, LDHB, EIF2AK4,
PLPPR4, MS4A6E, PRKAG2, E2F3, ZNF431, TM6SF1, CARINH, ERBIN, HMCN1, GKAP1, CATSPER2, PRKCI, MAPDA, DERA, KIAA0586, NLN, ZNF684, FBXO27, GPM6B, ASB4, TAPBP, CFAP97, ZNF227, CEP85L, BRIX1,
KRABD5, GBP1, SUCLG2, ALDOB, ARX, SH3KBP1, PHAX, CABCOCO1, ANKS1B, POU4F2, HEMK2, NOTCH2, CDIP1, NSMCE3, FANCL, SLC17A8, HERC5, MAPKAPK5, PDHB, PPHLN1, ZNF596, KIAA1217, LRRK1, RMDN2, TUT4,
CPVL, ALKBH1, MAPK9, MBTD1, P2RY14, XRRA1, MEFV, HOXD1, DSN1, CERS6, RNF115, RBMXL3, H3-5, GLYATL3, LRRC40, MAGEA2B, ZNF365, MANEA, B4GALT1, BAGE, MMP8, BCAS2, SEC31A, GEMIN2, LARP1B,
RNF149, SH3YL1, DCAF12, HMMR, NUDT21, TMEM87A, SAXO2, ABCA6, NCR2, PCARE, FBXL17, TCAIM, MTNAP1, NUDT15, YY1, ARRDC4, C2orf80, HECTD2, PGAP1, KHSRP, XKR9, FDX1, HYAL4, CNTNAP2, KLRD1,
PCDHB3, KITLG, LRRTM4, CEP63, IYD, FGD6, CUL4A, RBM11, GOLGA2, ENPP3, RTKN2, ZNF322, H2BW1, PTPRR, COL10A1, PPP2R5A, MSX1, CDK7, TLR1, ARMS2, GSR, CDKL2, OR7D2, ZNF322P1, TMEM40,
COMMD5, UFL1, RHCE, LDB3, PUS10, BEND7, TUBGCP3, MEGF11, ABAT, DLGAP1, ZNF302, EPB41L1, PCDHAC1, SLC35F2, ANKDD1A, AGMO, POGZ, BLTP3B, ABCB5, ANTXR1, TTC14, EGR4, AUH, SH3BGRL, CAMK2D,
DCLK3, MTRF1, HSPA13, MAN1A1, GABRB1, ERICH4, EIF5A2, FEZF2, LYSMD4, ZMYND15, TSPAN33, FZD6, DDX6, DLG3, CLCA2, NDUFAF5, NOL11, SLC38A11, LOC100505549, MMP12, ALG13, RP2, MYOZ2, ZNF644, SLFN5,
MMRN1, ZNF169, PRDM2, RNF34, FNDC3A, CPLX4, EVI5, TTPA, SHCBP1, MGARP, ATF1, CA1, MOAP1, CC2D2A, SNAP25, SIGLEC6, LYVE1, ZNF107, RWDD1, SOX14, MAGEA2, PPARG, MAP9, ZNF506, CLEC12A,
CFHR3, CFHR4, ZMAT1, HNF4G, FEZ1, RRAGB, IFIT5, ZNF28, CAPRIN1, GUCY1A1, DLC1, PCK1, ZMPSTE24, SLC35A1, ANKRA2, ACYP2, CEACAM6, DLGAP2, PECR, TM4SF18, ZFP42, SLC25A31, ERG, CTSC, DOCK5,
SPEF2, THAP1, DSC2, ADSS1, TNFRSF10A, NPFFR2, GCH1, MPV17L, COL11A1, ZNF670, RUFY2, ECM2, CARD8, BMP2K, JPH3, SLC8A1, LRIG1, CDC14A, PAIP1, TOPORS, FBXL4, CENPQ, PRAMEF1, LGALSL, NMU,
RASSF8, QRSL1, RRP15, LRRIQ4, TMEM14EP, SMS, HMGN5, KCNE1, ARPP21, ASCC3, PLSCR4, ALDH16A1, NDUFA5, ANKRD17, EBNA1BP2, TRIM74, TRIM73, ZNF180, CROT, DOCK4, ADH1A, XCL2, RAB6D, C6orf58, IQCH,
NF1, CNTNAP4, BACE2, ZNF468, CCN6, LIPH, AKAP3, EIF2A, MECP2, DNAI2, HDX, TLE1, DDX19B, CALCA, BCL10, SF3A1, RNPEP, FKRP, CCR2, RBM41, LIN28B, POP1, SMC2, CCDC47, TBC1D7,
FASTKD2, INTS6L, IMPG2, NPVF, TNFSF8, TRIM38, AP1AR, LPCAT2, ENO4, CSHL1, TGS1, REG1B, ZNF410, RAB6C, ERCC6, CLEC4A, LHX9, HNRNPA3, ZNF519, HNMT, VSTM1, STIM2, TBX1, LRRC19, FAM135B,
KCNT2, TMBIM4, ITSN1, SULT2A1, SMIM20, CASP12, TMEM161B, CST7, TM7SF3, GFI1B, CZIB, SLF1, ZNF214, PLOD2, SLITRK6, MFN1, ARGFX, IFNG, DNAJB9, ADAM28, BAMBI, FAM171B, DPH6, LYPD6, POLE2,
COL25A1, SSH1, CAB39L, NCK1, TSNAX, PALS2, GOLIM4, MLF1, RSPH3, B3GNT5, LINC02915, RLN1, KCNIP4, SLCO1B1, CYLD, MYCT1, KDM6B, ARHGAP11A, SNAP23, EP300, XCL1, LRG1, GUF1, NME5, MCM9,
PKD1L2, SERPINE2, BKGD, QKI, LNX1, C4orf46, BTK, CD9, SLCO3A1, PIGB, HHEX, CTBS, SVEP1, MBD1, TNFRSF19, ARPC5, GPR85, LTA, CC2D2B, COMMD2, FMO5, FRG2C, GK5, DIP2A, ZNF117,
RAB3GAP2, LAMB4, ABI2, CLINT1, BCL9, RAB6A, DHX40, INSYN2A, PROS1, CFAP69, RAD54B, RELN, MRPL15, SH3GLB1, PKIA, SYAP1, MAB21L2, MAB21L3, SERINC1, OARD1, WDR44, KLHL9, DNAH14, WASHC4, CCDC152,
CHMP2B, PHC3, SVIP, FAM120C, AK3, AP1S3, CSPP1, CTNND1, RGPD5, GTPBP10, ZBBX, BMERB1, KMT5A, ZNF569, CILK1, PARD6G, RPGR, SMURF2, RGPD6, RGPD8, NQO2, PNRC1, PCDH9, ZNF236, MTERF4,
C1GALT1C1, HEXIM1, DCDC1, PSMC2, PSMC6, UTP15, DDO, CELF2, DIXDC1, SPOPL, RAB9A, SCG5, BTAF1, CFL2, ZNF280D, ISOC1, FNTA, UTP23, ANLN, OVOL1, KL, SRPK2, ACSL3, ZNF721, C10orf88,
GJC1, CRIPTO, TIAL1, EFCAB14, DHX29, RFC2, TRIM5, GTF2H1, AFF4, TMEM33, RBM27, HNRNPL, SUPT4H1, FBXO43, RNF125, ZNF81, SORCS3, CCDC25, ZNF626, TMEM267, CDHR4, DYNC2LI1, RAD51C, SYNE2, GANC,
RBFA, CCL20, PALMD, FCF1, EDNRB, PKLR, SMARCE1, CSPG4, RUFY3, IL1RAP, SLC24A2, RAD1, CYP2W1, ATP6V0D2, AGBL5, HMGB2, ERCC6L, ANXA5, KCTD8, COPB1, SNX16, SNX10, ABRA, SNAI2, ZNF565,
MICAL2, CDK17, COQ7, SENP8, BIRC3, LRCH2, CSH2, FOXA1, ZNF665, DDX42, FABP1, TYW2, ARK2N, CLEC12B, RBM18, KLRC3, PCOLCE2, EIF2B1, DNMT3A, ZDHHC15, TENT2, FOXD4, LYRM7, PTPRC, RIMOC1,
ZNF280B, BBS7, MAF, ANXA13, CBLN3, TVP23C, SMCHD1, MSRB2, XRN1, WBP11, FOXD4L1, SMC6, PICALM, LEKR1, MFSD8, GAPT, GCG, UBXN2A, SPCS2, RSU1, CNNM2, COL24A1, GPR34, OPRM1, HPSE,
CD2AP, ITGA6, PDK2, KRTAP26-1, WIF1, RAB27A, NRCAM, NRP1, SMIM13, KBTBD7, PTPN21, VWA3A, MUC15, TMEM50A, DSCC1, XPC, KERA, CGRRF1, MAGEF1, BMX, EPYC, MAN2B2, RPRD1A, PARP4, PDGFA,
DIDO1, GRIK2, ADAM23, PGM2, DDX55, GNB4, C5orf47, RBP2, RIOK2, C5orf34, MAST4, SLC2A10, ETV1, SPPL2B, SLC39A14, NT5E, KHDRBS2, TASOR2, KCNE4, CEP97, TMEM74, CACNB4, PDE3B, KATNIP, MYOM3,
MYEF2, SNX5, SLC30A5, EML1, PNISR, NUDT2, RIPOR3, CSH1, TMF1, CCDC68, CCPG1, UQCRFS1, DHX57, SEPTIN7, ZCCHC8, SPOCK3, ATP6V1A, LHCGR, TANC1, BCAP29, FOXD3, PEX5, IFT27, WDR36, C3orf80,
UACA, AMZ1, HACD1, CREBRF, ARMC10, PRG4, POU2F1, ARMC2, ACTL6A, PAPOLB, ZMYM4, FAIM, SPPL3, ZNF839, MAP10, KLHDC1, SMIM19, GLRB, SLC4A1, SERPINI2, CHRNA5, FGFR1OP2, GLO1, FBXO45, PDZRN4,
PTGR2, ST6GAL1, HOXD8, RB1, RBFOX1, ALDH18A1, LIG4, GH2, BLVRA, KCNJ18, REEP5, IFT38, NCKAP5, FAM114A1, TMEM215, CD38, EIF2S3, CYP4B1, CENPN, OIT3, PBX1, ZNF320, SLC28A3, GNAT2, SAV1,
ARSL, GABRA4, SLC15A4, SLC15A5, RNF44, DUSP14, RIDA, CRB3, LRRTM3, PNPT1, ENPP4, RCOR3, FRG2, SIX1, DNAJC2, E2F8, ZDBF2, IL36B, SLC35D2, MLLT3, DDX60L, CD40, TMEM11, MTMR4, CDK1,
PLEKHA1, REC114, PDE1A, PAK1IP1, LEPROTL1, SPDYA, NAIP, TLCD4, LOC100507462, OR2L13, FAM133B, HSH2D, MYB, MRPS35, OCLM, APRG1, TBC1D31, MGAM, CLDN16, TNFRSF11B, LNPK, CPEB2, ZNF514, WNK3, LRP6,
CCDC73, INPP4B, ATRX, MAB21L1, BRWD1, PIH1D2, PRKACB, SH3BGR, NANP, TFAP2A, DTWD2, ZMYND11, BOLL, ZFP69, GH1, ETS1, SULT1C4, PRXL2A, KIAA0825, SREK1IP1, SDHD, BPTF, DKK2, ZFR, ORMDL1,
SGCG, YME1L1, ETV7, ZFAND1, MSI2, TMEM218, B3GLCT, TRAT1, HCRTR2, PIBF1, GCSH, VEZF1, KATNAL2, IFI44L, ASB16-AS1, ARPC1A, SPAM1, PPP3R2, VTA1, CRYZ, ZBTB14, BID, CXCL16, NT5C3A, GPR180,
CBFB, HEBP1, PIWIL1, TCF24, GABARAPL2, C2CD5, SRPX, ERCC6L2, VCPIP1, ASZ1, PCMTD1, SYT14, USP44, CEACAM1, ZIC2, PRKAR2B, SYT4, PCSK6, TC2N, HPGDS, HLA-G, ADGRL4, RAPGEF6, RMND1, NFYB,
FLRT3, HNRNPA1, KRIT1, KBTBD8, SLC4A4, EXT2, EPCAM, MS4A7, ZNF143, KRI1, PRIMPOL, CAMK2B, JAK2, MTHFD2, EDN1, NSUN6, DYNC1LI1, OMD, KPNA1, BAG4, DCAF8L1, RAD21, VCAM1, TMX1, PARP15,
OSTF1, CCNK, ALKAL2, VPS35, SCNM1, SNX15, SESN3, ST8SIA4, ST8SIA1, ATP5MC3, SDK2, TP53TG3, ADH4, LIMD1, TSFM, SEC24B, USP53, HAUS6, TP53TG3B, SNTB1, UQCRHL, TNFAIP8L2-SCNM1, LRCH1, OSBPL8, CDKN2B,
RTN3, ZNF461, DIPK2A, LRRC8D, TERF2IP, SLC6A1, PDE6G, PLEKHG4, ZNF175, MIER1, PTPRB, RHOBTB3, DSG1, TMEM17, KCNAB1, ZNF770, FANCF, MNAT1, NUP42, CDS1, PCDH11X, DDX18, TERB2, RBMS3, HCFC2,
STYX, ADORA2B, SRP72, GPBP1L1, TNIK, C3orf38, HUS1, ELOVL4, CPS1, WDR17, SCUBE3, KBTBD3, EPHA7, ITGB8, PDHX, NBN, MAPK6, ZC3HC1, PRR23A, ZNF624, MTREX, SCML1, VNN1, TSLP, RNLS,
SHOX2, DACT3, H2AZ2, MSL2, MTO1, ACVR2A, AK2, DISC1, AMER3, PAQR3, DUS4L, BOD1, SLITRK4, PPEF2, TFAM, MFN2, OTOGL, CDAN1, DDX59, LANCL3, MOSMO, ADAMTS17, ZNF160, BIVM, MYSM1,
SLC44A1, HYDIN, ZNF345, DBF4, MFSD6, POC5, RSPO2, PAX4, LMO7, SUZ12, SEC23B, TMTC4, SYCP2L, NELL2, RBM12, C6orf62, DNM3, IGFBPL1, EIF2AK3, PTPRQ, PTPRD, BICD2, FYB1, C1QTNF3, ATF7IP2,
OPCML, ANKRD28, MTMR12, C6, CDC50A, SAMD12, PCDH11Y, SHC4, FBXO28, MS4A3, ZNF607, SEPHS2, CWC22, SLC71A1, GOT2, OTUD5, CADM2, BCCIP, STAT1

Gene list: hsa-miR-4775
Link: http://www.targetscan.org/cgi-bin/targetscan/vert_70/targetscan.cgi?mirg=hsa-miR-4775
